superoxide dismutase activity
Mus musculus, Gene Ontology annotations

Catalysis of the reaction: 2 superoxide + 2 H+ = O2 + H2O2.

Identifier: GO:0004784
Synonyms: superoxide:superoxide oxidoreductase activity
Parent terms: is a antioxidant activity; is a oxidoreductase activity, acting on superoxide radicals as acceptor
Aspect: molecular function
Evidence codes: IBA biological aspect of ancestor; IDA direct assay; IEA electronic annotation; IMP mutant phenotype; ISO sequence orthology; ISS sequence or structural similarity; TAS traceable author statement

Genes annotated directly (5):
- Cygb (cytoglobin): enables, IMP PMID:34930834; IEA; ISS; ISO
- Nqo1 (NAD(P)H dehydrogenase, quinone 1): enables, ISO
- Sod1 (superoxide dismutase 1, soluble): enables, IMP PMID:10436316; IMP (occurs in blood) PMID:10471451; IMP (occurs in heart) PMID:10679476; IMP PMID:11404260; 17 more
- Sod2 (superoxide dismutase 2, mitochondrial): enables, IMP (occurs in liver) PMID:12176043; IDA PMID:12646716; IMP (occurs in heart) PMID:15182862; IMP (occurs in liver) PMID:15182862; 9 more
- Sod3 (superoxide dismutase 3, extracellular): enables, IDA PMID:12933702; IDA (occurs in fibroblast) PMID:16371425; IEA; IBA; 1 more
